Disease: Pneumocephalus
Species: Homo sapiens
Database: DisGeNET, all sources
UMLS: C0032268
Class: Disease or Syndrome

Score below 0.1, mostly text-mined (6):
- CSF2 (colony stimulating factor 2)
- LAMC2 (laminin subunit gamma 2)
- SARDH (sarcosine dehydrogenase)
- SDHB (succinate dehydrogenase complex iron sulfur subunit B)
- SORD (sorbitol dehydrogenase)
- SDS (serine dehydratase)
